Compound: o-Dianisidine
Species: Homo sapiens
Database: Probes & Drugs

Targets (4):
- TSHR (thyroid stimulating hormone receptor): biochemical pActivity 5.2
- HSD17B10 (hydroxysteroid 17-beta dehydrogenase 10): biochemical pActivity 4.5
- ALDH1A1 (aldehyde dehydrogenase 1 family member A1): biochemical pActivity 4.4
- CYP3A4 (cytochrome P450 family 3 subfamily A member 4): biochemical pActivity 4.9
